# ETFB

Organism: Homo sapiens
Source: Harmonizome dataset Pathway Commons Protein-Protein Interactions
Set type: interacting protein
Association: protein-protein associations from low-throughput or high-throughput protein-protein interaction data
Measurement: association by data aggregation

electron-transfer-flavoprotein, beta polypeptide. This gene encodes electron-transfer-flavoprotein, beta polypeptide, which shuttles electrons between primary flavoprotein dehydrogenases involved in mitochondrial fatty acid and amino acid catabolism and the membrane-bound electron transfer flavoprotein ubiquinone oxidoreductase. The gene deficiencies have been implicated in type II glutaricaciduria. Alternatively spliced transcript variants have been found for this gene. [provided by RefSeq, Jul 2008] (NCBI Entrez Gene Database, 2109)

Genes (30):
- ACAD8 (acyl-CoA dehydrogenase family member 8)
- ACADL (acyl-CoA dehydrogenase long chain)
- ACADS (acyl-CoA dehydrogenase short chain)
- MDM2 (MDM2 proto-oncogene)
- HADHA (hydroxyacyl-CoA dehydrogenase trifunctional multienzyme complex subunit alpha)
- L2HGDH (L-2-hydroxyglutarate dehydrogenase)
- STAU1 (staufen double-stranded RNA binding protein 1)
- ETFDH (electron transfer flavoprotein dehydrogenase)
- IRF2BPL (interferon regulatory factor 2 binding protein like)
- HADHB (hydroxyacyl-CoA dehydrogenase trifunctional multienzyme complex subunit beta)
- ETFA (electron transfer flavoprotein subunit alpha)
- GPD2 (glycerol-3-phosphate dehydrogenase 2)
- HSPD1 (heat shock protein family D (Hsp60) member 1)
- UBC (ubiquitin C)
- NRF1 (nuclear respiratory factor 1)
- ALDH2 (aldehyde dehydrogenase 2 family member)
- IVD (isovaleryl-CoA dehydrogenase)
- MDH2 (malate dehydrogenase 2)
- APP (amyloid beta precursor protein)
- IKBKE (inhibitor of nuclear factor kappa B kinase subunit epsilon)
- ACADM (acyl-CoA dehydrogenase medium chain)
- HSPE1 (heat shock protein family E (Hsp10) member 1)
- FDXR (ferredoxin reductase)
- ACADSB (acyl-CoA dehydrogenase short/branched chain)
- ACADVL (acyl-CoA dehydrogenase very long chain)
- FHIT (fragile histidine triad diadenosine triphosphatase)
- D2HGDH (D-2-hydroxyglutarate dehydrogenase)
- ADRB2 (adrenoceptor beta 2)
- GCDH (glutaryl-CoA dehydrogenase)
- DLD (dihydrolipoamide dehydrogenase)

Link: http://www.ncbi.nlm.nih.gov/gene/2109
